Disease: progressive familial intrahepatic cholestasis 1
Species: Drosophila melanogaster
Database: Alliance of Genome Resources disease annotations
Description: A progressive familial intrahepatic cholestasis characterized by autosomal recessive inheritance that has material basis in mutation in the ATP8B1 gene on chromosome 18q21.
Identifier: DOID:0070226
Synonyms: Byler's disease; Byler disease; fatal intrahepatic cholestasis; FIC1 deficiency; PFIC1; progressive familial intrahepatic cholestasis
Parent terms: is a autosomal recessive disease; is a progressive familial intrahepatic cholestasis
Evidence codes: IEA electronic annotation

Associated genes (1):
- ATP8B (ATPase 8B): implicated via orthology, IEA based on ATP8B1 (Hsa)
